Organism: Homo sapiens
Source: Probes & Drugs

Targets (15):
- ALDH1A1 (aldehyde dehydrogenase 1 family member A1): biochemical pActivity 4.75
- AMPC: biochemical pActivity 6.2
- CA1 (carbonic anhydrase 1): biochemical pActivity 4.39
- CA2 (carbonic anhydrase 2): biochemical pActivity 6.36
- CA6 (carbonic anhydrase 6): biochemical pActivity 5.94
- DRD1 (dopamine receptor D1): biochemical pActivity 8.52
- DRD2 (dopamine receptor D2): biochemical pActivity 8.52
- DRD3 (dopamine receptor D3): biochemical pActivity 8.52
- DRD4 (dopamine receptor D4): biochemical pActivity 8.52
- DRD5 (dopamine receptor D5): biochemical pActivity 8.52
- FFP: biochemical pActivity 4.32
- KDM4E (lysine demethylase 4E): biochemical pActivity 4.65
- MAPT (microtubule associated protein tau): biochemical pActivity 4.97
- TGR: biochemical pActivity 4.35
- USP2 (ubiquitin specific peptidase 2): biochemical pActivity 5.93

Compound: (+)-ADTN
